PHGDH deficiency
Homo sapiens, Rat Genome Database disease ontology annotations

A serine deficiency that has material basis in deficiency of phosphoglycerate dehydrogenase which results in a disruption of L-serine biosynthesis.

Identifier: DOID:0050722
Synonyms: PHGDHD; phosphoglycerate dehydrogenase deficiency
Parent terms: is a serine deficiency; is a microcephaly; is a visual epilepsy; is a carbohydrate metabolic disorder; is a Psychomotor Disorders
Evidence codes: EXP inferred from experiment; IAGP association of genotype and phenotype

Genes annotated directly (1):
- PHGDH (phosphoglycerate dehydrogenase): EXP from CTD; IAGP from ClinVar; IAGP from OMIM; 11 more
